Organism: Mus musculus
Source: MSigDB 2026.2.Mm, Mammalian Phenotype Ontology

Members (194):
Cln3, Wwox, Npc2, Ercc3, Gstz1, Agtr1a, Prom2, Slc2a9, Rhcg, Snapin, Cyp11b1, Vwa8, Sgk1, Atp6v0a4, Grin3b, Col4a4, Ehhadh, Coasy, Vav3, Slc26a3, Cldn7, Fxyd4, Susd6, Hsd17b1, Rrad,
Mmut, Optn, Il13ra2, Stx16, Zzef1, Sox8, Myl12b, Sbsn, Setd6, Slc38a4, Slc38a10, Phex, Nkx2-6, Cul3, 3425401B19Rik, Pou3f4, Adamts16, Ccdc57, Akr1b1, Nedd4l, Rdh16, Spink13, Garin1b, Slc4a11, Mpdz,
Cdkl2, Abhd8, Abca17, Exph5, Prep, Rab5a, P3h2, Agt, Stk39, Myo6, Mc2r, Pdgfd, Cyp11a1, Pycr2, Fads6, Tomt, Dusp4, Scnn1b, Ajap1, Snx5, Car2, Scube3, Tent5a, Bsnd, Macir,
Sms, Ren1, Prg4, Cyp11b2, Tigit, Asb1, Abcb4, Tgfb1, Dele1, Stub1, Rsad2, Ryr1, Gper1, Ar, Nub1, Kel, Spred1, Atf2, Umod, Il4i1, Asb5, Ttll3, Adcy6, Slc12a3, Pik3c2a,
Hycc1, Epha5, Nedd1, Gstcd, Clcnkb, Plekhh1, Slc12a1, Chchd10, Kcne1, Brpf3, Mtmr3, Arhgef10, Chd7, Hnf4a, Wnk4, Dock2, Guca2b, Cps1, Sctr, Cul9, Pkd2l2, Bcl2l11, Tmem68, Tsc22d3, Adam33,
Slc7a5, Grn, Jam2, Gpd1, Cldn13, Abcg8, Dpp9, Upk2, Arhgef6, Irx1, Ampd2, Pitpnm1, Lepr, Agpat1, Ace, Atp6v0a1, Klhl3, Hsd11b2, Gpr22, Cyp4a10, Csnk1g2, Zfp644, Vsig4, Scnn1g, Txlna,
Tfcp2l1, Lefty1, Themis2, Atp8b1, Sik3, Slc5a2, Pou3f3, Vsig8, Usp1, Abcg2, Zbtb20, Sgk3, Ctsa, Gatm, Trex1, Hgsnat, Tnip1, Cnbp, Snapc1, Rnf43, Dcaf8, Ralgapb, Whamm, Slc25a21, Slc46a1,
Skic3, Abcb11, Ppp2r2b, Foxd2, Nr3c2, Adamts1, Itgb6, Adck2, Kctd1, Mtf1, Kcnj13, Vdr, Usp31, Ttll6, Atp12a, Cybc1, Agap1, Txnip, Cul4a

Gene set: MP_ABNORMAL_POTASSIUM_ION_HOMEOSTASIS
anomaly in the processes involved in the maintenance of an internal equilibrium of potassium ions within the body or between a cell and its external environment
Exact source: MP:0011978
